PMC8109836-ppat.1009567.s011.xlsx-deseq2 ATRX Anti DOWN-GeneName
Homo sapiens, Enrichr library Rummagene signatures

Study: PMC8109836
Set type: gene sets mined from supplementary tables of open-access papers
Resource: https://rummagene.com/

Labelled down (348):
NUCKS1, FN1, LPCAT3, NPRL3, JMJD4, PRR29, MAGEC2, ACOT2, CCDC80, CENPU, HAS2, KRT8, TNC, PDHX, EFHC1, DDR2, TAGLN, JMJD8, FGF2, HSD17B1, DKK3, PKN3, CALR, AGBL5, CLIC4,
PRICKLE3, EMC4, PCGF2, IGFBP4, CCNH, GAB2, PMCHL1, CYFIP1, GABPA, SRGN, HS3ST3A1, CP, COL6A3, RAD9A, ALG1, TVP23A, BRICD5, PINK1, TMEM198, PKM, NAV2, CARM1, COL4A2, OXTR, PYROXD1,
RHOQ, POLG, TMEM223, PMCH, RUVBL1, MBNL1, MAPK8, FAM151A, CSGALNACT1, PHAF1, ORMDL2, HAS3, ACO2, INTS11, NR1D1, TIMP3, APP, NR1I3, LAYN, FUT8, FUZ, CCNK, ATP1B1, CKAP4, PDAP1,
TRAF3IP3, OSBPL9, TIMM22, METTL5, SLA2, ALG1L2, CTNS, TAF10, PLTP, ITGA5, PKMYT1, GPR137, SPDYA, TOX4, CALM3, TMEM140, ASPH, TFIP11, SQSTM1, RHD, BOP1, SLC9A3, NKX6-2, TBX5, HDLBP,
SRPX2, GNAL, ITGB5, ABHD16B, SYCP3, SLC35E4, ODAD3, LOXL1, SMARCD3, SLC19A1, CDC23, PMCHL2, RPF1, LRP1, SLC5A6, MGAT4B, GADD45GIP1, LPIN2, LENG1, SMAGP, LAMC1, ETFBKMT, MYH11, GNB3, GNB2,
MEA1, FST, ITGA6, ALCAM, YRDC, AIMP2, MESD, RIC3, COMMD1, PHKG1, PPT1, PPP2R5D, RAB15, PAQR4, DBP, ZBTB25, JCAD, PRR19, SERPINE1, ZFYVE16, CCND1, EXOSC9, PDXDC1, TWSG1, TAP1,
M6PR, SPATA9, USP47, SMS, MROH8, FZD4, MMP2, BAIAP3, SLC12A6, TOMT, ELP5, ERMAP, ANPEP, BASP1, PHF10, SLC9B1, RNF214, ACOT1, PSMB7, CIB1, MIEN1, FGF5, PDXDC2P, CSNK1D, BRF2,
CAV2, LRTOMT, SPARC, TPM4, PTPRB, PTGES3, IGFBP3, ITGB1, HVCN1, RAD17, TTYH3, HMGA1, SLC24A5, HSP90B1, SNAP47, ATP2B4, CEPT1, CLVS1, SLC3A1, DIS3, MMACHC, SLC26A1, FGF14, PFN1, TNFSF8,
SERINC4, CHRNE, FBXL13, LAMA4, MAP3K15, ARG2, GRIP2, VPS9D1, MYL6, PCYT2, HSP90AA4P, TCEAL9, SERPINE2, GATC, CCDC85B, PLD4, CENPO, ACTN1, CNTD1, GDF9, IL6ST, WDR20, RNF207, SAMD3, COL6A2,
PMS1, ATP6V1C2, CMPK1, MYL9, CIITA, ANXA5, TIMP2, CERKL, TSR1, PRSS23, HMGN2, STAB1, ZBTB46, FADS2, MED31, TMC3, TKFC, HTRA2, KRR1, YWHAZ, MYLK, DOC2A, PITPNA, TADA3, HSP90AA1,
AUNIP, S100A13, IMPDH1, PDCD4, TSPAN31, NRP1, MARCHF7, CEP63, CCDC66, POLDIP2, RNF123, BCCIP, BBIP1, MTERF4, CHKA, EIF2AK1, GNPTG, FCMR, CUL1, GNB1, TMEM255B, BRF1, EME1, GAB4, LDLRAD2,
NUDT6, CPT2, CALU, SLC15A3, GJD3, APOM, CAPN12, ACSM3, BRD7, CEBPZ, CLCC1, TAF6, SCARB2, FAM131B, BMP6, RTN4, SZT2, MMP1, TXNRD2, PRPF39, SLC25A35, PRKCZ, LYPD1, MXD3, ARSG,
ITFG2, KLC3, HLCS, MSMP, EFEMP1, ZNF839, ATF5, ESRRA, RER1, PIK3CD, RHCE, SNX22, FSTL1, ERN2, EMILIN1, GPR55, DPF3, B9D1, TMPO, PHC1, HSP90B2P, CCDC175, KREMEN2, SMIM19, LIMA1,
GTF3A, RBBP4, ITGB1BP1, SIAH1, PCSK7, AGAP2, SMC1A, RMND5B, IRS1, S100A11, TAF5, DNAH11, CRB2, WNT5B, AKTIP, GREM1, KMO, MTIF3, SLC16A2, OXNAD1, BRD3OS, MGST1, PABIR3
